Relations of Homo sapiens CDHR4 in curated interaction databases, through Pathway Commons

CDHR4 interacts with ADAM21 (BioGRID) [PMID 33961781]; ART5 (BioGRID) [PMID 33961781]; CDH1 (BioGRID) [PMID 33961781]; CELSR1 (BioGRID) [PMID 33961781]; CELSR2 (BioGRID) [PMID 33961781]; CERCAM (BioGRID) [PMID 33961781]; CHRNA5 (BioGRID) [PMID 33961781]; CLSTN1 (BioGRID) [PMID 33961781]; CLSTN3 (BioGRID) [PMID 33961781]; CNTNAP3B (BioGRID) [PMID 33961781]; COMMD3 (BioGRID) [PMID 33961781]; COMMD9 (BioGRID) [PMID 33961781]; DNAJB11 (BioGRID) [PMID 33961781]; DNAJC16 (BioGRID) [PMID 33961781]; DNAJC3 (BioGRID) [PMID 33961781]; EDEM2 (BioGRID) [PMID 33961781]; EDEM3 (BioGRID) [PMID 33961781]; FBXO2 (BioGRID) [PMID 33961781]; FGFR1 (BioGRID) [PMID 33961781]; FRAS1 (BioGRID) [PMID 33961781]; GUSB (BioGRID) [PMID 33961781]; HSPA5 (BioGRID) [PMID 33961781]; ITGA2 (BioGRID) [PMID 33961781]; ITGA7 (BioGRID) [PMID 33961781]; JAG2 (BioGRID) [PMID 33961781].
CDHR4 interacts with LAMB2 (BioGRID) [PMID 33961781]; LMAN2L (BioGRID) [PMID 33961781]; METRNL (BioGRID) [PMID 33961781]; MFGE8 (BioGRID) [PMID 33961781]; MRC2 (BioGRID) [PMID 33961781]; NAGLU (BioGRID) [PMID 33961781]; NLGN2 (BioGRID) [PMID 33961781]; NOMO1 (BioGRID) [PMID 33961781]; P3H4 (BioGRID) [PMID 33961781]; PBXIP1 (BioGRID) [PMID 33961781]; POLD3 (BioGRID) [PMID 33961781]; PON2 (BioGRID) [PMID 33961781]; PPP6R1 (BioGRID) [PMID 33961781]; PRKD2 (BioGRID) [PMID 33961781]; PTPRK (BioGRID) [PMID 33961781]; PTPRU (BioGRID) [PMID 33961781]; RGL3 (BioGRID) [PMID 33961781]; RPL23 (BioGRID) [PMID 33961781]; RPS6KA4 (BioGRID) [PMID 33961781]; RUVBL1 (BioGRID) [PMID 33961781]; SDF2L1 (BioGRID) [PMID 33961781]; SEMA4G (BioGRID) [PMID 33961781]; SEZ6L2 (BioGRID) [PMID 33961781]; SKIC3 (BioGRID) [PMID 33961781]; SKP1 (BioGRID) [PMID 33961781].
CDHR4 interacts with SUN2 (BioGRID) [PMID 33961781]; TAPBP (BioGRID) [PMID 33961781]; TCP11L1 (BioGRID) [PMID 33961781]; THSD4 (BioGRID) [PMID 33961781]; TMEM67 (BioGRID) [PMID 33961781]; TNFRSF6B (BioGRID) [PMID 33961781]; TSEN2 (BioGRID) [PMID 33961781]; TUBA1A (BioGRID) [PMID 33961781]; TUBA1C (BioGRID) [PMID 33961781]; TUBA4A (BioGRID) [PMID 33961781]; TUBB (BioGRID) [PMID 33961781]; TUBB3 (BioGRID) [PMID 33961781]; TUBB4A (BioGRID) [PMID 33961781]; TUBB8 (BioGRID) [PMID 33961781]; TXNDC11 (BioGRID) [PMID 33961781]; VWDE (BioGRID) [PMID 33961781]; ZNG1A (BioGRID) [PMID 33961781].